Organism: Homo sapiens
Source: Enrichr library ARCHS4 TFs Coexp
Set type: genes whose expression correlates most with the named gene across public RNA-seq samples
Resource: http://amp.pharm.mssm.edu/archs4

Genes (299):
ABHD11, AC213203.1, ACADS, ACD, ACOT4, ADRM1, ALG3, ALKBH7, AMDHD2, AP2S1, APRT, ARL2, ARL6IP4, ARMC6, ASB16, ATP5F1D, ATP5IF1, ATP5MC1, ATRAID, AURKAIP1, B3GALT6, BBLN, BCKDK, BLVRB, BOLA2,
BOLA2B, BOP1, BP-2171C21.4, BRMS1, C16orf86, C19orf25, C1QBP, CCDC12, CCDC124, CD320, CDCA4, CDT1, CENPM, CHCHD2, CHIC2, CLEC11A, CLPP, COMT, COMTD1, COPE, COX5A, COX5B, COX8A, CSNK2B, CYC1,
DCTPP1, DCUN1D5, DCXR, DDT, DDX39A, DDX54, DNAJC1, DPEP3, DPH2, DTYMK, DUSP23, DUT, DYNC2I2, EBNA1BP2, ECHS1, EIF3F, EIF3G, EIF4EBP1, EIF5A, EIF6, EMG1, EPDR1, EXOSC4, EXOSC5, FADD,
FAM174C, FARSA, FPGS, FXN, GADD45GIP1, GALK1, GCAT, GLRX2, GPAA1, GPX4, GRWD1, GTF3A, HACD1, HAGH, HAGHL, HBQ1, HIGD2A, HPS6, HSD17B8, HSPBP1, IDH2, IFRD2, IMP3, ISCA2, ITPA,
JOSD2, KATNB1, KB-226F1.4, KCNN4, KLF1, LAGE3, LSM2, LSM4, LSM7, MADCAM1, MALSU1, MAP1S, MCM2, MCRIP2, MDH2, MED30, METTL26, MIF, MINPP1, MLST8, MPG, MPV17L2, MRPL11, MRPL12, MRPL14,
MRPL16, MRPL2, MRPL20, MRPL23, MRPL28, MRPL34, MRPL36, MRPL37, MRPL38, MRPL4, MRPL41, MRPL52, MRPL55, MRPL57, MRPS12, MRPS15, MRPS2, MRPS24, MRPS26, MRPS34, MRTO4, MTLN, MYC, MYDGF, MZT2B,
NAA38, NAXE, NCBP2AS2, NDUFA11, NDUFAB1, NDUFAF3, NDUFAF8, NDUFB10, NDUFB11, NDUFB7, NDUFS3, NDUFS6, NDUFS8, NHP2, NME1, NME2, NME4, NMRAL1, NOC4L, NOL7, NOP16, NPM3, NT5C, NTHL1, NTMT1,
NUBP2, NUDC, NUDT1, NUDT14, NUDT8, NXT1, OIP5, PAM16, PARP16, PAXX, PFDN2, PFN1, PHB1, PIN1, PKMYT1, PNMT, POC1A, POLD1, POLD2, POLE4, POLR1H, POLR2E, POLR2I, POLR2J, POLR2L,
POP7, PPP4C, PRELID1, PRPF31, PRSS21, PRSS57, PSMA7, PSMB1, PSMD8, PSMG1, PSPC1, PTRH1, PXMP2, PYCR3, RALY, RANBP1, RBM14, RBM42, RCE1, RDH14, RER1, REX1BD, RNASEH2C, RNF130, ROMO1,
RP11-62H7.2, RP11-80H5.5, RP11-96L14.7, RPL8, RPP25, RPS15, RPS19BP1, RPUSD3, RRP7A, RUVBL2, SACK1D, SAFB, SCAND1, SDF2L1, SEC61B, SELENOH, SF3B5, SIVA1, SLBP, SLC25A10, SLC25A15, SLC25A6, SLC39A3, SLX1B, SMIM1,
SMIM10, SNRPB, SNRPC, SNRPD2, SNU13, SPSB3, SRM, SRSF2, SSNA1, STOML2, STRA13, TBCB, TBL3, TFR2, THAP7, THEM6, THOC3, THOC6, THOP1, TIMM10, TIMM13, TMEM115, TMEM147, TMEM160, TOMM22,
TOMM5, TP53RK, TRAPPC5, TRMT112, TSPO, TTC36, TUFM, UBE2L3, UNG, UQCR11, UQCRFS1P1, UQCRQ, UXT, WDR18, WDR4, YDJC, YIF1A, YIF1B, ZBTB45, ZNF574, ZNF749, ZNF764, ZNHIT2, ZNRD2

Set: ZNF593 human tf ARCHS4 coexpression
